# Thyrotropin deficiency isolated

Organism: Homo sapiens
Source: Enrichr library Rare Diseases AutoRIF ARCHS4 Predictions
Set type: genes associated with a disease
Resource: https://amp.pharm.mssm.edu/geneshot/

Genes (200):
A1CF, ABCB4, ABCG8, ACAA1, ACADVL, ACOX2, ACSL1, ACSM5, ADH1A, ADH1B, ADH1C, ADH4, ADH6, AFM, AGFG2, AGPAT3, AGT, AGXT, AKR1C4, ALB, ALDH2, ALDH4A1, AMBP, ANG, ANGPTL3,
AOX1, APCS, APOA5, APOC1, APOC2, APOC3, APOC4-APOC2, APOH, ARG1, ARHGEF10L, ARHGEF11, ASGR2, ATRN, BAAT, BCL3, BHMT2, C1RL, C2, C3, C3P1, C4A, C4B, C4BPA, C5, C6,
C8A, C8B, C9, CFB, CFHR2, CFHR5, CHMP4B, CPB2, CRAT, CTSZ, CYP27A1, CYP2C8, CYP2C9, CYP2D6, CYP2E1, CYP4A11, CYP4F2, CYP8B1, DPYS, EPHX1, ESRRA, F11, F13B, F2, F7,
F9, FCGRT, FGA, FGB, FGG, FGL1, FTCD, FURIN, G6PC1, GAA, GAK, GJB1, GLYCTK, GPT, GRINA, GRN, GYS2, H6PD, HAO1, HAO2, HGD, HGFAC, HNF4A, HP, HPD,
HPN, HPR, HPX, HSD17B6, ILRUN, INHBC, ITIH1, ITIH3, ITIH4, KCNQ1, KNG1, LAMP1, LDHD, MAN2B1, MAOB, MAPKAPK2, MAT1A, MBL2, MGAT1, MINK1, MLXIPL, MST1, MTARC2, MTND4P20, NAGLU,
NFE2L1, NR1H4, NR1I2, NUCB1, OGDH, OGFR, ORM1, ORM2, OTC, PAH, PC, PCK1, PCK2, PLEKHM2, PLG, PLGLB2, PNPLA6, PON1, POR, PPP1R12C, PPP6R2, PRKACA, PROC, PRODH2, RAPGEF1,
RBP4, RGN, RP4-608O15.3, RP5-966M1.6, RXRA, SAA4, SDS, SEC16B, SELENOP, SERPINA1, SERPINA4, SERPINC1, SERPIND1, SERPINF2, SERPING1, SIRPA, SLC22A1, SLC22A7, SLC25A47, SLC2A2, SLC38A3, SLC39A14, SLC66A2, SLCO1B1, SLCO2B1,
SPSB1, STBD1, TDO2, TF, TJP2, TMBIM1, TMEM127, TMEM176A, TMEM176B, TMEM37, TMEM63B, TMPRSS6, TMT1A, TNIP1, TOM1, TPCN1, UGT1A4, UGT2B10, UGT2B4, UGT2B7, UROC1, USF2, VTN, WDTC1, ZSWIM8
